Organism: Homo sapiens
Source: Enrichr library PhenGenI Association 2021
Set type: genes mapped to variants associated with a trait
Resource: https://www.ncbi.nlm.nih.gov/gap/phegeni

Genes (19):
ARL6IP1P3, BRINP1, DMRT1, EIF1P1, G3BP1, LEFTY1, MIR147A, MIR5579, MTND2P9, NKX2-6, PCSK2, PDE6C, PEBP4, PYCR2, RIPK1, RPS19P6, SPATA16, STC1, TENM3

Gene list: Child Behavior
